Fumarate hydratases (FH)
Drosophila melanogaster, FlyBase gene groups

Identifier: FBgg0000886
Parent terms: subgroup of Hydro-lyases (HLYA)

Members (4):
- Fum1 (Fumarase 1)
- Fum2 (Fumarase 2)
- Fum3 (Fumarase 3)
- Fum4 (Fumarase 4)
